Transcription factor: Trp73 (transformation related protein 73)
Species: Mus musculus
Database: TransmiR v3, literature

Activated microRNAs (1):
- mmu-mir-34a: PMID 22160706
